PD243516
Homo sapiens, Probes & Drugs

Targets (8):
- HPGD (15-hydroxyprostaglandin dehydrogenase): biochemical pActivity 4.8
- CRHR2 (corticotropin releasing hormone receptor 2): biochemical pActivity 5.05
- FFP: biochemical pActivity 4.6
- CRHBP (corticotropin releasing hormone binding protein): biochemical pActivity 5.05
- AMPC: biochemical pActivity 5.5
- PKM (pyruvate kinase M1/2): biochemical pActivity 6.1
- HTT (huntingtin): biochemical pActivity 4.45
- ALDH1A1 (aldehyde dehydrogenase 1 family member A1): biochemical pActivity 5.0
